# B cell activation

Organism: Homo sapiens
Source: Gene Ontology annotations
Aspect: biological process
Evidence codes: IBA biological aspect of ancestor; IDA direct assay; IEA electronic annotation; IMP mutant phenotype; ISS sequence or structural similarity; NAS non-traceable author statement; TAS traceable author statement

The change in morphology and behavior of a mature or immature B cell resulting from exposure to a mitogen, cytokine, chemokine, cellular ligand, or an antigen for which it is specific.

Genes annotated directly (29):
- AKAP17A (A-kinase anchoring protein 17A): involved in, NAS PMID:1438229
- BANK1 (B cell scaffold protein with ankyrin repeats 1): involved in, IDA PMID:11782428; IBA
- BTK (Bruton tyrosine kinase): involved in, TAS PMID:19290921; IEA
- C3 (complement C3): involved in, IDA PMID:30107486
- CASP8 (caspase 8): involved in, TAS PMID:18309324
- CD22 (CD22 molecule): involved in, IDA PMID:26017478; IBA
- CD40 (CD40 molecule): involved in, IEA; IBA
- CD86 (CD86 molecule): involved in, ISS
- CHRNA4 (cholinergic receptor nicotinic alpha 4 subunit): involved in, ISS
- CHRNB2 (cholinergic receptor nicotinic beta 2 subunit): involved in, ISS
- CR2 (complement C3d receptor 2): involved in, IDA PMID:30107486
- CXCR5 (C-X-C motif chemokine receptor 5): involved in, IEA
- EPHB2 (EPH receptor B2): involved in, IMP PMID:24803541
- FCRL1 (Fc receptor like 1): involved in, IDA PMID:15479727
- FCRL5 (Fc receptor like 5): involved in, IDA PMID:30107486
- HDAC4 (histone deacetylase 4): involved in, TAS PMID:12711221
- HDAC5 (histone deacetylase 5): involved in, TAS PMID:12711221
- HDAC9 (histone deacetylase 9): involved in, TAS PMID:12711221
- HSPD1 (heat shock protein family D (Hsp60) member 1): involved in, IDA PMID:16148103
- LAT2 (linker for activation of T cells family member 2): involved in, IDA PMID:12514734; TAS PMID:14722116; IEA; IBA
- LAX1 (lymphocyte transmembrane adaptor 1): involved in, IDA PMID:12359715
- MALT1 (MALT1 paracaspase): involved in, IBA
- MIR19A (microRNA 19a): involved in, IDA PMID:26017478
- MS4A1 (membrane spanning 4-domains A1): involved in, IDA PMID:3925015
- PIK3CD (phosphatidylinositol-4,5-bisphosphate 3-kinase catalytic subunit delta): involved in, TAS PMID:20940048; IEA
- PLCG2 (phospholipase C gamma 2): involved in, IDA PMID:30107486
- RASGRP1 (RAS guanyl releasing protein 1): involved in, IMP PMID:27776107; IMP PMID:29155103; IBA
- TNFSF13B (TNF superfamily member 13b): involved in, IEA
- ZAP70 (zeta chain of T cell receptor associated protein kinase 70): involved in, TAS PMID:20135127

Genes annotated directly: involved in, ISS; IEA (4):
PHB1, PHB2, PRKCB, CD79A

Further genes annotated to more specific terms (121):
ADAM10, ADAM17, ADGRG3, AICDA, AQP8, ATM, BATF, BCL2, BLNK, CCR6, CD180, CD19, CD40LG, CD70, CD79B, CDH17, CEBPG, CFB, CLCF1, CTPS1, DCAF1, DLL1, DNAJB9, DOCK10, DOCK11,
EXOSC3, EXOSC6, EZH2, FCGR2B, FLT3, FLT3LG, FNIP1, GAPT, GPR183, GPS2, HHEX, IFNA10, IFNA14, IFNA16, IFNA17, IFNA2, IFNA21, IFNA4, IFNA5, IFNA6, IFNA7, IFNA8, IFNB1, IFNE, IFNK,
IFNW1, IGHE, IGHM, IKZF3, IL10, IL11, IL11RA, IL21, IL4, IL40, IL6, IL6ST, IRF2BP2, IRF8, ITGA4, ITGB1, JAK3, JMJD1C, KIT, KLF6, LFNG, LIG4, LRRC8A, LYL1, LYN,
MEF2C, MFNG, MSH2, MSH6, NBN, NCAPH, NFAM1, NFKBIZ, NHEJ1, NOTCH2, PAX5, PCYT1A, PHF14, PIK3R1, PIK3R2, PIK3R3, POU2AF1, PTK2B, PTPN2, PTPRC, PTPRJ, RABL3, RAG1, RAG2, RNF168,
RNF8, SANBR, SLAMF8, SLC25A5, SLC39A7, SMC2, SMC4, SPI1, SPIB, ST3GAL1, SYVN1, TAOK3, TCF3, TOP2B, TPD52, TRAF3IP2, VAV1, VCAM1, YY1, ZBTB35, ZBTB7A

Identifier: GO:0042113
Synonyms: B lymphocyte activation; B-cell activation; B-lymphocyte activation
Parent terms: is a lymphocyte activation
Child terms with annotated genes: B cell activation involved in immune response (55); B cell differentiation (93); B cell proliferation (22)
